GO term: hydrolase activity, hydrolyzing O-glycosyl compounds
Species: Candida parapsilosis CDC317
Database: Gene Ontology annotations
Description: Catalysis of the hydrolysis of any O-glycosyl bond.
Identifier: GO:0004553
Synonyms: O-glucosyl hydrolase activity
Parent terms: is a hydrolase activity, acting on glycosyl bonds
Child terms with annotated genes: beta-fructofuranosidase activity (1); mannosidase activity (3); glucosidase activity (4); trehalase activity (2); hexosaminidase activity (1); beta-glucanase activity (2)
Aspect: molecular function
Evidence codes: IEA electronic annotation

Genes annotated directly: enables, IEA (20):
CRH12, UTR2, MP65, CHT1, ROT2, BGL2, GLC3, CPAR2_801130, CRH11, CHT3, NGS1, HEX1, SCW4, EXG2, XOG1, CPAR2_403850, CHT2, CHT4, BGL22, CPAR2_100160

Further genes annotated to more specific terms (10):
ACF2 AMS1 ATC1 CPAR2_103400 CPAR2_400770 CPAR2_700340 DCW1 DFG5 ENG1 NTC1
